Gene list: TG(20:1(11Z)/18:3(9Z,12Z,15Z)/22:2(13Z,16Z))
Species: Homo sapiens
Database: Harmonizome dataset HMDB Metabolites of Enzymes
Link: http://www.hmdb.ca/metabolites/HMDB50746
Set type: metabolite
Association: protein-metabolite associations by manual literature curation
Measurement: association by literature curation

Genes (34):
APOA1 APOA4 APOA5 APOB APOC3 APOE CD36 CEL CES1 CETP CPT1A CPT1B CPT2 DGAT1 DGAT2 LIPA LIPC LIPE LIPF LIPG LPL MGLL MOGAT1 MOGAT2 MOGAT3
MTTP P4HB PLB1 PNLIP PNLIPRP1 PNLIPRP2 PNPLA3 PNPLA4 SLC27A1
